Organism: Homo sapiens
Source: miEAA, NPInter mature

microRNAs (20):
hsa-miR-1193, hsa-miR-1202, hsa-miR-122-3p, hsa-miR-1270, hsa-miR-1275, hsa-miR-194-3p, hsa-miR-196a-3p, hsa-miR-196b-3p, hsa-miR-199a-3p, hsa-miR-199b-3p, hsa-miR-214-3p, hsa-miR-298, hsa-miR-3151-5p, hsa-miR-338-3p, hsa-miR-486-3p, hsa-miR-513c-5p, hsa-miR-514b-3p, hsa-miR-574-3p, hsa-miR-620, hsa-miR-761

microRNA set: LTBP2
